negative regulation of ERBB signaling pathway
Bos taurus, Gene Ontology annotations

Any process that stops, prevents or reduces the frequency, rate or extent of ERBB signaling pathway.

Identifier: GO:1901185
Synonyms: down regulation of EGF receptor family signaling pathway; down regulation of ErbB signaling; down regulation of ERBB signaling pathway; down regulation of ERBB signalling pathway; down-regulation of EGF receptor family signaling pathway; down-regulation of ErbB signaling
Parent terms: is a negative regulation of signal transduction; is a regulation of ERBB signaling pathway
Regulates: negatively regulates ERBB signaling pathway
Child terms with annotated genes: negative regulation of epidermal growth factor receptor signaling pathway (18)
Aspect: biological process
Evidence codes: IEA electronic annotation; ISS sequence or structural similarity

Genes annotated directly (1):
- LGMN (legumain): involved in, IEA; ISS

Further genes annotated to more specific terms (18):
CBL, EGFR, ITGA1, LOC786363, MVP, NUP62, PTPN2, PTPRJ, RNF126, SOCS4, SOCS5, SPRED1, SPRED3, SPRY1, SPRY2, SPRY4, ZFYVE28, ZGPAT
